Organism: Homo sapiens
Source: Harmonizome dataset TargetScan Predicted Conserved microRNA Targets
Set type: microRNA
Association: target gene-microRNA associations predicted using conserved miRNA seed sequences
Measurement: association by computational motif search

Genes (190):
PDIA4 CSTPP1 TSPAN17 KPNA6 TOB2 SBDS EIF4G3 METTL4 DCX CEP44 NHSL3 RRP1B GOLT1A CHIT1 SSH2 PLEKHG2 CBL OTUB2 TENT4B MAPK1 SULF1 SOX7 KCNIP2 IPO9 BMP2
SPEG SLC39A9 ANGPT4 DACT1 CD226 FOXG1 LBX2 KCND1 NPAS4 RBMS1 NEUROD1 GSDMC PLAGL2 HSPA12A MAPK1IP1L CACNA2D4 CDC40 IQSEC2 SFT2D3 ARRDC2 MAFG QSER1 MED19 ZNF71 XPNPEP3
TBL1XR1 ZNF652 ZDHHC9 PAX8 SRSF10 ATG12 PAPOLA FKBP5 VAT1L LENG9 CD3G TOLLIP DYRK1A RIT1 TRAF3 MED12L TLK2 DLAT GRSF1 TMCO1 SPOPL RALGAPB SPEM2 HDAC4 PDE1B
SLC38A1 SOX6 PDIK1L MRTFB PHC3 PARVA PSMA5 PAPPA SH3TC2 CRLF3 ZNF805 SAR1A EFNA5 PSD3 H3-3B SLC2A1 RASGRF1 GPM6B TMEM129 ZNF182 UBE2W PRELID2 SEC63 KSR1 RNF144B
NFRKB COQ10B SLC30A8 CAMKK2 WDR37 PAPOLG DDX3X ENAH SUFU GLS MREG SEMA4D TRIL ADD2 RBMS3 FRMPD4 DUSP8 SYT12 FZD5 MPHOSPH8 SHANK3 RORA DCAF12 SRSF3 SCN5A
XPO5 NFX1 FBXL20 VAT1 IGDCC3 CBX5 CUEDC1 PRR29 ABR KLF15 FAM234B NSFL1C ZNF507 HAPSTR1 WNT10A JADE2 SLC26A9 RBM14 RIMS4 KLHL5 MNT CREBRF TBX6 C6orf89 NODAL
REST CSRNP3 EPG5 GRB2 PURB NXPE3 KMT5A IGF1R BCL2L2 FBXO33 ALPK3 BRD3 CALN1 IGF1 BMP8B LSM8 CSNK1G1 PAG1 MOCS1 MEF2D C1orf21 NUFIP2 RANBP10 ANKRD52 TANC2
OTUD7B GNAT1 MTF1 RNF41 AAK1 SARM1 TFCP2L1 LPP ELFN2 PIK3R3 VANGL1 LDLRAD2 DBT SPIN3 GIPC3

Set: hsa-miR-378b
Link: http://www.targetscan.org/cgi-bin/targetscan/vert_70/targetscan.cgi?mirg=hsa-miR-378b
